microRNA set: Runx1
Species: Mus musculus
Database: miEAA, TransmiR Transcription factors precursor

microRNAs (621):
mmu-let-7e, mmu-let-7f-2, mmu-let-7g, mmu-let-7i, mmu-mir-101a, mmu-mir-101b, mmu-mir-101c, mmu-mir-103-1, mmu-mir-103-2, mmu-mir-106b, mmu-mir-107, mmu-mir-10a, mmu-mir-10b, mmu-mir-1190, mmu-mir-1191b, mmu-mir-1192, mmu-mir-1198, mmu-mir-1199, mmu-mir-12179, mmu-mir-12180, mmu-mir-12181, mmu-mir-12185, mmu-mir-12186, mmu-mir-12187, mmu-mir-12188,
mmu-mir-12191, mmu-mir-12192, mmu-mir-12193, mmu-mir-12194, mmu-mir-12196, mmu-mir-12197, mmu-mir-12198, mmu-mir-12200, mmu-mir-12201, mmu-mir-12204, mmu-mir-122b, mmu-mir-124-1, mmu-mir-1249, mmu-mir-125a, mmu-mir-126a, mmu-mir-1271, mmu-mir-128-1, mmu-mir-128-2, mmu-mir-1291, mmu-mir-1306, mmu-mir-130a, mmu-mir-130c, mmu-mir-132, mmu-mir-133b, mmu-mir-137,
mmu-mir-139, mmu-mir-140, mmu-mir-142a, mmu-mir-142b, mmu-mir-144, mmu-mir-146a, mmu-mir-146b, mmu-mir-147, mmu-mir-148a, mmu-mir-148b, mmu-mir-149, mmu-mir-150, mmu-mir-151, mmu-mir-153, mmu-mir-15a, mmu-mir-15b, mmu-mir-16-1, mmu-mir-16-2, mmu-mir-1668, mmu-mir-17, mmu-mir-182, mmu-mir-1839, mmu-mir-1843a, mmu-mir-1843b, mmu-mir-185,
mmu-mir-186, mmu-mir-188, mmu-mir-1892, mmu-mir-1893, mmu-mir-1894, mmu-mir-1895, mmu-mir-1898, mmu-mir-18a, mmu-mir-1901, mmu-mir-1902, mmu-mir-1903, mmu-mir-1904, mmu-mir-1905, mmu-mir-1907, mmu-mir-191, mmu-mir-1927, mmu-mir-1929, mmu-mir-1930, mmu-mir-1931, mmu-mir-1932, mmu-mir-1933, mmu-mir-1934, mmu-mir-1936, mmu-mir-1938, mmu-mir-193b,
mmu-mir-1945, mmu-mir-1946b, mmu-mir-1947, mmu-mir-1948, mmu-mir-1949, mmu-mir-1950, mmu-mir-1951, mmu-mir-1955, mmu-mir-1956, mmu-mir-1958, mmu-mir-1960, mmu-mir-1962, mmu-mir-1964, mmu-mir-1966, mmu-mir-1967, mmu-mir-196a-1, mmu-mir-196b, mmu-mir-1970b, mmu-mir-1970c, mmu-mir-1981, mmu-mir-19a, mmu-mir-19b-1, mmu-mir-203, mmu-mir-206, mmu-mir-207,
mmu-mir-20a, mmu-mir-210, mmu-mir-212, mmu-mir-219a-1, mmu-mir-219c, mmu-mir-21a, mmu-mir-22, mmu-mir-223, mmu-mir-23a, mmu-mir-23b, mmu-mir-24-1, mmu-mir-24-2, mmu-mir-25, mmu-mir-26a-1, mmu-mir-26a-2, mmu-mir-26b, mmu-mir-27a, mmu-mir-27b, mmu-mir-2861, mmu-mir-28a, mmu-mir-28c, mmu-mir-29a, mmu-mir-29b-1, mmu-mir-301a, mmu-mir-3057,
mmu-mir-3060, mmu-mir-3061, mmu-mir-3062, mmu-mir-3064, mmu-mir-3065, mmu-mir-3066, mmu-mir-3068, mmu-mir-3069, mmu-mir-3073b, mmu-mir-3075, mmu-mir-3076, mmu-mir-3077, mmu-mir-3078, mmu-mir-3079, mmu-mir-3081, mmu-mir-3082, mmu-mir-3083b, mmu-mir-3084-1, mmu-mir-3084-2, mmu-mir-3086, mmu-mir-3087, mmu-mir-3088, mmu-mir-3089, mmu-mir-3091, mmu-mir-3092,
mmu-mir-3093, mmu-mir-3094, mmu-mir-3095, mmu-mir-3097, mmu-mir-3098, mmu-mir-3099, mmu-mir-30a, mmu-mir-30c-1, mmu-mir-30e, mmu-mir-31, mmu-mir-3100, mmu-mir-3101, mmu-mir-3102, mmu-mir-3103, mmu-mir-3108, mmu-mir-3109, mmu-mir-3112, mmu-mir-3113, mmu-mir-32, mmu-mir-320, mmu-mir-322, mmu-mir-326, mmu-mir-33, mmu-mir-330, mmu-mir-331,
mmu-mir-338, mmu-mir-339, mmu-mir-340, mmu-mir-342, mmu-mir-343, mmu-mir-345, mmu-mir-3472, mmu-mir-3473a, mmu-mir-3473c, mmu-mir-3473d, mmu-mir-3473e, mmu-mir-3473f, mmu-mir-3473g, mmu-mir-3474, mmu-mir-34b, mmu-mir-34c, mmu-mir-351, mmu-mir-3535, mmu-mir-3569, mmu-mir-3572, mmu-mir-3618, mmu-mir-362, mmu-mir-374b, mmu-mir-378a, mmu-mir-3960,
mmu-mir-3965, mmu-mir-3967, mmu-mir-3968, mmu-mir-3971, mmu-mir-421, mmu-mir-423, mmu-mir-425, mmu-mir-451a, mmu-mir-451b, mmu-mir-466j, mmu-mir-466q, mmu-mir-484, mmu-mir-486a, mmu-mir-491, mmu-mir-497b, mmu-mir-500, mmu-mir-501, mmu-mir-503, mmu-mir-504, mmu-mir-5046, mmu-mir-505, mmu-mir-5098, mmu-mir-5100, mmu-mir-5101, mmu-mir-5103,
mmu-mir-5104b, mmu-mir-5112, mmu-mir-5113, mmu-mir-5114, mmu-mir-5116, mmu-mir-5121, mmu-mir-5122, mmu-mir-5123, mmu-mir-5124a, mmu-mir-5125, mmu-mir-5128, mmu-mir-5129, mmu-mir-5130, mmu-mir-5131, mmu-mir-5132, mmu-mir-5133, mmu-mir-5134, mmu-mir-5135, mmu-mir-5136, mmu-mir-532, mmu-mir-546, mmu-mir-5615-1, mmu-mir-5615-2, mmu-mir-5616, mmu-mir-5617,
mmu-mir-5618, mmu-mir-5619, mmu-mir-5620, mmu-mir-5621, mmu-mir-5622, mmu-mir-5623, mmu-mir-5624, mmu-mir-5625, mmu-mir-5627, mmu-mir-568, mmu-mir-5709, mmu-mir-5710, mmu-mir-574, mmu-mir-598, mmu-mir-599, mmu-mir-6236, mmu-mir-6241, mmu-mir-6345, mmu-mir-6347, mmu-mir-6353, mmu-mir-6359, mmu-mir-6361, mmu-mir-6367, mmu-mir-6371, mmu-mir-6374,
mmu-mir-6376, mmu-mir-6386, mmu-mir-6387, mmu-mir-6391, mmu-mir-6394, mmu-mir-6397, mmu-mir-6399, mmu-mir-6401, mmu-mir-6402, mmu-mir-6403, mmu-mir-6407, mmu-mir-6409, mmu-mir-6418, mmu-mir-6516, mmu-mir-652, mmu-mir-6537, mmu-mir-6539, mmu-mir-6541, mmu-mir-6546, mmu-mir-664, mmu-mir-671, mmu-mir-672, mmu-mir-6769b, mmu-mir-677, mmu-mir-680-1,
mmu-mir-681, mmu-mir-684-2, mmu-mir-686, mmu-mir-687, mmu-mir-688, mmu-mir-6896, mmu-mir-6897, mmu-mir-6898, mmu-mir-6899, mmu-mir-6900, mmu-mir-6901, mmu-mir-6902, mmu-mir-6904, mmu-mir-6905, mmu-mir-6907, mmu-mir-6908, mmu-mir-6910, mmu-mir-6911, mmu-mir-6912, mmu-mir-6913, mmu-mir-6914, mmu-mir-6915, mmu-mir-6916, mmu-mir-6917, mmu-mir-6918,
mmu-mir-6919, mmu-mir-692-1, mmu-mir-6920, mmu-mir-6921, mmu-mir-6922, mmu-mir-6923, mmu-mir-6924, mmu-mir-6925, mmu-mir-6926, mmu-mir-6927, mmu-mir-6928, mmu-mir-6929, mmu-mir-693, mmu-mir-6930, mmu-mir-6931, mmu-mir-6933, mmu-mir-6934, mmu-mir-6935, mmu-mir-6936, mmu-mir-6937, mmu-mir-6938, mmu-mir-6939, mmu-mir-694, mmu-mir-6940, mmu-mir-6942,
mmu-mir-6943, mmu-mir-6945, mmu-mir-6946, mmu-mir-6947, mmu-mir-6948, mmu-mir-6949, mmu-mir-695, mmu-mir-6950, mmu-mir-6951, mmu-mir-6952, mmu-mir-6953, mmu-mir-6954, mmu-mir-6955, mmu-mir-6956, mmu-mir-6957, mmu-mir-6958, mmu-mir-6959, mmu-mir-6960, mmu-mir-6961, mmu-mir-6962, mmu-mir-6964, mmu-mir-6965, mmu-mir-6966, mmu-mir-6967-1, mmu-mir-6967-2,
mmu-mir-6968, mmu-mir-697, mmu-mir-6970, mmu-mir-6971, mmu-mir-6973a, mmu-mir-6975, mmu-mir-6976, mmu-mir-6977, mmu-mir-6979, mmu-mir-698, mmu-mir-6980, mmu-mir-6981, mmu-mir-6982, mmu-mir-6984, mmu-mir-6985, mmu-mir-6986, mmu-mir-6987, mmu-mir-6988, mmu-mir-6990, mmu-mir-6991, mmu-mir-6993, mmu-mir-6994, mmu-mir-6996, mmu-mir-6997, mmu-mir-6998,
mmu-mir-6999, mmu-mir-700, mmu-mir-7000, mmu-mir-7001, mmu-mir-7003, mmu-mir-7004, mmu-mir-7005, mmu-mir-7006, mmu-mir-7007, mmu-mir-7008, mmu-mir-7009, mmu-mir-701, mmu-mir-7011, mmu-mir-7012, mmu-mir-7013, mmu-mir-7015, mmu-mir-7016, mmu-mir-7017, mmu-mir-7019, mmu-mir-702, mmu-mir-7020, mmu-mir-7021, mmu-mir-7022, mmu-mir-7023, mmu-mir-7024,
mmu-mir-7025, mmu-mir-7026, mmu-mir-7027, mmu-mir-7028, mmu-mir-7029, mmu-mir-7030, mmu-mir-7031, mmu-mir-7033, mmu-mir-7034, mmu-mir-7035, mmu-mir-7036a, mmu-mir-7036b, mmu-mir-7037, mmu-mir-7038, mmu-mir-7039, mmu-mir-704, mmu-mir-7041, mmu-mir-7042, mmu-mir-7043, mmu-mir-7044, mmu-mir-7045, mmu-mir-7046, mmu-mir-7047, mmu-mir-7048, mmu-mir-7049,
mmu-mir-705, mmu-mir-7050, mmu-mir-7051, mmu-mir-7052, mmu-mir-7053, mmu-mir-7054, mmu-mir-7055, mmu-mir-7057, mmu-mir-7058, mmu-mir-7059, mmu-mir-706, mmu-mir-7060, mmu-mir-7061, mmu-mir-7062, mmu-mir-7063, mmu-mir-7064, mmu-mir-7065, mmu-mir-7066, mmu-mir-7067, mmu-mir-7068, mmu-mir-7069, mmu-mir-707, mmu-mir-7070, mmu-mir-7073, mmu-mir-7075,
mmu-mir-7076, mmu-mir-7077, mmu-mir-7078, mmu-mir-7079, mmu-mir-7080, mmu-mir-7081, mmu-mir-7082, mmu-mir-7083, mmu-mir-7084, mmu-mir-7085, mmu-mir-7086, mmu-mir-7087, mmu-mir-7088, mmu-mir-7089, mmu-mir-709, mmu-mir-7090, mmu-mir-7092, mmu-mir-7094-1, mmu-mir-7094-2, mmu-mir-7115, mmu-mir-7116, mmu-mir-7117, mmu-mir-7119, mmu-mir-718, mmu-mir-719,
mmu-mir-721, mmu-mir-7212, mmu-mir-7219, mmu-mir-7220, mmu-mir-7227, mmu-mir-7231, mmu-mir-7233, mmu-mir-7235, mmu-mir-7236, mmu-mir-7237, mmu-mir-7240, mmu-mir-744, mmu-mir-7578, mmu-mir-760, mmu-mir-761, mmu-mir-762, mmu-mir-763, mmu-mir-7646, mmu-mir-7647, mmu-mir-7648, mmu-mir-7650, mmu-mir-7651, mmu-mir-7653, mmu-mir-7654, mmu-mir-7655,
mmu-mir-7656, mmu-mir-7658, mmu-mir-7659, mmu-mir-7661, mmu-mir-7662, mmu-mir-7663, mmu-mir-7664, mmu-mir-7665, mmu-mir-7666, mmu-mir-7667, mmu-mir-7669, mmu-mir-7670, mmu-mir-7671, mmu-mir-7672, mmu-mir-7674, mmu-mir-7675, mmu-mir-7676-1, mmu-mir-7676-2, mmu-mir-7677, mmu-mir-7681, mmu-mir-7682, mmu-mir-7683, mmu-mir-7687, mmu-mir-7688, mmu-mir-7a-1,
mmu-mir-7b, mmu-mir-804, mmu-mir-8090, mmu-mir-8092, mmu-mir-8093, mmu-mir-8094, mmu-mir-8096, mmu-mir-8097, mmu-mir-8098, mmu-mir-8099-1, mmu-mir-8100, mmu-mir-8101, mmu-mir-8102, mmu-mir-8103, mmu-mir-8104, mmu-mir-8105, mmu-mir-8106, mmu-mir-8107, mmu-mir-8108, mmu-mir-8109, mmu-mir-8111, mmu-mir-8112, mmu-mir-8113, mmu-mir-8114, mmu-mir-8115,
mmu-mir-8116, mmu-mir-8118, mmu-mir-8119, mmu-mir-8120, mmu-mir-872, mmu-mir-873a, mmu-mir-875, mmu-mir-876, mmu-mir-877, mmu-mir-879, mmu-mir-9-1, mmu-mir-9-2, mmu-mir-9-3, mmu-mir-92a-1, mmu-mir-92b, mmu-mir-93, mmu-mir-935, mmu-mir-9769, mmu-mir-98, mmu-mir-99b, mmu-mir-9b-1
